dentatorubral-pallidoluysian atrophy
Homo sapiens, Alliance of Genome Resources disease annotations

An autosomal dominant cerebellar ataxia that has material basis in expansion of CAG triplet repeats (glutamine) encoding a polyglutamine tract in the atrophin-1 protein.

Identifier: DOID:0060162
Synonyms: ataxia, chorea, seizures, and dementia; DRPLA; Haw River syndrome; HRS; myoclonic epilepsy with choreoathetosis; Naito Oyanagi disease
Parent terms: is a autosomal dominant cerebellar ataxia; is a progressive myoclonus epilepsy
Evidence codes: IAGP association of genotype and phenotype; IEA electronic annotation

Associated genes (2):
- ATN1 (atrophin 1): implicated, IAGP | implicated via orthology, IEA based on Gug (Dme)
- RERE (arginine-glutamic acid dipeptide repeats): implicated via orthology, IEA based on Gug (Dme)
